# Atomoxetine

Organism: Homo sapiens
Source: Harmonizome dataset DrugBank Drug Targets
Set type: drug
Association: protein-drug associations by manual literature curation
Measurement: association by literature curation

A secondary amino compound having methyl and 3-(2-methylphenoxy)-3-phenylpropan-1-yl substituents. (Chemical Entities of Biological Interest Ontology, CHEBI_127342)

Genes (13):
- CYP2C19 (cytochrome P450 family 2 subfamily C member 19)
- CYP2D6 (cytochrome P450 family 2 subfamily D member 6 (gene/pseudogene))
- CYP3A4 (cytochrome P450 family 3 subfamily A member 4)
- GRIN1 (glutamate ionotropic receptor NMDA type subunit 1)
- GRIN2A (glutamate ionotropic receptor NMDA type subunit 2A)
- GRIN2B (glutamate ionotropic receptor NMDA type subunit 2B)
- GRIN2C (glutamate ionotropic receptor NMDA type subunit 2C)
- GRIN2D (glutamate ionotropic receptor NMDA type subunit 2D)
- GRIN3A (glutamate ionotropic receptor NMDA type subunit 3A)
- GRIN3B (glutamate ionotropic receptor NMDA type subunit 3B)
- SLC6A2 (solute carrier family 6 member 2)
- SLC6A3 (solute carrier family 6 member 3)
- SLC6A4 (solute carrier family 6 member 4)

Link: http://www.drugbank.ca/drugs/DB00289
